# Ichthyosis bullosa of Siemens

Organism: Homo sapiens
Source: Enrichr library Rare Diseases AutoRIF Gene Lists
Set type: genes associated with a disease
Resource: https://amp.pharm.mssm.edu/geneshot/

Genes (9):
- COIL (coilin)
- KRT10 (keratin 10)
- KRT14 (keratin 14)
- KRT1 (keratin 1)
- KRT5 (keratin 5)
- NPS (neuropeptide S)
- PPOX (protoporphyrinogen oxidase)
- KRT2 (keratin 2)
- CSTA (cystatin A)
